# epilepsy, idiopathic generalized, susceptibility to, 9

Organism: Homo sapiens
Source: GenCC gene-disease validity submissions

Genes (1):
- CACNB4 (calcium voltage-gated channel auxiliary subunit beta 4): limited (autosomal dominant, Labcorp Genetics (formerly Invitae)) PMID:10328888 PMID:10514818; limited (autosomal dominant, G2P) PMID:10762541

Identifier: MONDO:0011892
